# Abnormal Neural Crest Cell Migration MP:0002950

Organism: Mus musculus
Source: Enrichr library MGI Mammalian Phenotype Level 4 2024
Set type: genes associated with a phenotype
Resource: http://www.informatics.jax.org/

Genes (23):
Gata3 Folr1 Sema3c Erbb2 Chd7 Hif1a Efnb2 Fgfr1 Erbb3 Pax3 Aldh1a2 Chrd Cfl1 Tbx1 Gbx2 Ripply3 Pkn2 Arb2a Nrg1 Sox10 Med12 Capns1 Tcof1
